Palpitations
Homo sapiens, Human Phenotype Ontology gene annotations

A sensation that the heart is pounding or racing, which is a non-specific sign but may be a manifestation of arrhythmia.

Identifier: HP:0001962
Synonyms: Heart palpitations; Missed heart beat; Skipped heart beat
Parent terms: is a Arrhythmia

Genes with this phenotype in their diseases (107):
- ABCC8 (ATP binding cassette subfamily C member 8): Autosomal dominant hyperinsulinism due to SUR1 deficiency (ORPHA:276575, frequent)
- ABCC9 (ATP binding cassette subfamily C member 9): Hereditary atrial fibrillation (ORPHA:334, frequent)
- ACTC1 (actin alpha cardiac muscle 1): hypertrophic cardiomyopathy 11 (OMIM:612098, 3/9); Atrial septal defect, ostium secundum type (ORPHA:99103, frequent)
- ADAMTS19 (ADAM metallopeptidase with thrombospondin type 1 motif 19): cardiac valvular dysplasia 2 (OMIM:620067, 1/4)
- ATRX (ATRX chromatin remodeler): Neuroendocrine tumor of stomach (ORPHA:100075, very rare)
- BAG3 (BAG cochaperone 3): Charcot-Marie-Tooth disease axonal type 2JJ (OMIM:621095, 1/5)
- CACNA1S (calcium voltage-gated channel subunit alpha1 S): Thyrotoxic periodic paralysis (ORPHA:79102, very frequent); Thyrotoxic Periodic Paralysis (OMIM:188580)
- CACNA2D1 (calcium voltage-gated channel auxiliary subunit alpha2delta 1): Congenital short QT syndrome (ORPHA:51083, frequent)
- CAV3 (caveolin 3): distal myopathy Tateyama type (OMIM:614321, 1/1); Distal myopathy, Tateyama type (ORPHA:488650, very rare)
- CCND1 (cyclin D1): Von Hippel-Lindau disease (ORPHA:892, occasional)
- CDH2 (cadherin 2): arrhythmogenic right ventricular dysplasia, familial, 14 (OMIM:618920, 7/7)
- CDH23 (cadherin related 23): TSH-secreting pituitary adenoma (ORPHA:91347, frequent)
- CDKN2A (cyclin dependent kinase inhibitor 2A): Adrenocortical carcinoma (ORPHA:1501, frequent)
- CITED2 (Cbp/p300 interacting transactivator with ED-rich tail 2): Atrial septal defect, sinus venosus type (ORPHA:99105, frequent); Atrial septal defect, ostium secundum type (ORPHA:99103, frequent)
- CLCNKB (chloride voltage-gated channel Kb): Gitelman syndrome (ORPHA:358, very rare)
- CNBP (CCHC-type zinc finger nucleic acid binding protein): myotonic dystrophy type 2 (OMIM:602668)
- CTNNB1 (catenin beta 1): Adrenocortical carcinoma (ORPHA:1501, frequent)
- DLST (dihydrolipoamide S-succinyltransferase): Hereditary pheochromocytoma-paraganglioma (ORPHA:29072, frequent)
- DNMT3A (DNA methyltransferase 3 alpha): Sporadic pheochromocytoma/secreting paraganglioma (ORPHA:276621, frequent)
- DSC2 (desmocollin 2): arrhythmogenic right ventricular dysplasia 11 (OMIM:610476, 4/7)
- DSG2 (desmoglein 2): arrhythmogenic right ventricular dysplasia 10 (OMIM:610193, 3/8)
- DTNA (dystrobrevin alpha): left ventricular noncompaction 1 (OMIM:604169, 1/1)
- EMD (emerin): dilated cardiomyopathy 3C (OMIM:301163, 1/1); Emery-Dreifuss muscular dystrophy 1, X-linked (OMIM:310300, 1/1)
- EPAS1 (endothelial PAS domain protein 1): Sporadic pheochromocytoma/secreting paraganglioma (ORPHA:276621, frequent)
- FH (fumarate hydratase): Hereditary pheochromocytoma-paraganglioma (ORPHA:29072, frequent)
- GABRA3 (gamma-aminobutyric acid type A receptor subunit alpha3): Thyrotoxic periodic paralysis (ORPHA:79102, very frequent)
- GATA4 (GATA binding protein 4): Hereditary atrial fibrillation (ORPHA:334, frequent); Atrial septal defect, ostium secundum type (ORPHA:99103, frequent)
- GATA5 (GATA binding protein 5): Hereditary atrial fibrillation (ORPHA:334, frequent)
- GATA6 (GATA binding protein 6): Hereditary atrial fibrillation (ORPHA:334, frequent); Atrial septal defect, ostium secundum type (ORPHA:99103, frequent)
- GCGR (glucagon receptor): GCGR-related hyperglucagonemia (OMIM:619290, 1/1)
- GJA5 (gap junction protein alpha 5): Hereditary atrial fibrillation (ORPHA:334, frequent)
- GYG1 (glycogenin 1): Glycogen storage disease with severe cardiomyopathy due to glycogenin deficiency (ORPHA:263297, frequent)
- HNF1A (HNF1 homeobox A): Hyperinsulinism due to HNF1A deficiency (ORPHA:324575, frequent)
- ISCU (iron-sulfur cluster assembly enzyme): hereditary myopathy with lactic acidosis due to ISCU deficiency (OMIM:255125)
- JPH2 (junctophilin 2): hypertrophic cardiomyopathy 17 (OMIM:613873, 1/3)
- JUP (junction plakoglobin): Naxos disease (OMIM:601214, 2/26)
- KCNA5 (potassium voltage-gated channel subfamily A member 5): atrial fibrillation, familial, 7 (OMIM:612240, 29/31); Hereditary atrial fibrillation (ORPHA:334, frequent)
- KCND3 (potassium voltage-gated channel subfamily D member 3): Brugada syndrome 9 (OMIM:616399, 2/2)
- KCNE1 (potassium voltage-gated channel subfamily E regulatory subunit 1): Hereditary atrial fibrillation (ORPHA:334, frequent)
- KCNE2 (potassium voltage-gated channel subfamily E regulatory subunit 2): Hereditary atrial fibrillation (ORPHA:334, frequent); familial atrial fibrillation 4 (OMIM:611493, 9/10)
- KCNH2 (potassium voltage-gated channel subfamily H member 2): short QT syndrome type 1 (OMIM:609620); Congenital short QT syndrome (ORPHA:51083, frequent)
- KCNJ11 (potassium inwardly rectifying channel subfamily J member 11): Autosomal dominant hyperinsulinism due to Kir6.2 deficiency (ORPHA:276580, frequent)
- KCNJ18 (potassium inwardly rectifying channel subfamily J member 18): Thyrotoxic periodic paralysis (ORPHA:79102, very frequent)
- KCNJ2 (potassium inwardly rectifying channel subfamily J member 2): short QT syndrome type 3 (OMIM:609622, 1/4); atrial fibrillation, familial, 9 (OMIM:613980, 4/7); Hereditary atrial fibrillation (ORPHA:334, frequent); 3 more
- KCNJ3 (potassium inwardly rectifying channel subfamily J member 3): Hereditary atrial fibrillation (ORPHA:334, frequent)
- KCNJ5 (potassium inwardly rectifying channel subfamily J member 5): Hereditary atrial fibrillation (ORPHA:334, frequent); long QT syndrome 13 (OMIM:613485, 11/11); Andersen-Tawil syndrome (ORPHA:37553, occasional)
- KCNQ1 (potassium voltage-gated channel subfamily Q member 1): Hereditary atrial fibrillation (ORPHA:334, frequent); Congenital short QT syndrome (ORPHA:51083, frequent)
- KIF1B (kinesin family member 1B): Hereditary pheochromocytoma-paraganglioma (ORPHA:29072, frequent)
- KLHL24 (kelch like family member 24): cardiomyopathy, familial hypertrophic, 29, with polyglucosan bodies (OMIM:620236, 5/7)
- LAMP2 (lysosome associated membrane protein 2): Danon disease (ORPHA:34587, very frequent)
- MAX (MYC associated transcriptional regulator X): Hereditary pheochromocytoma-paraganglioma (ORPHA:29072, frequent)
- MDH2 (malate dehydrogenase 2): Hereditary pheochromocytoma-paraganglioma (ORPHA:29072, frequent)
- MEN1 (menin 1): Insulinoma (ORPHA:97279, very frequent)
- MYH6 (myosin heavy chain 6): Atrial septal defect, ostium secundum type (ORPHA:99103, frequent)
- MYH7 (myosin heavy chain 7): Ebstein malformation of the tricuspid valve (ORPHA:1880, frequent)
- MYL2 (myosin light chain 2): hypertrophic cardiomyopathy 10 (OMIM:608758)
- MYL3 (myosin light chain 3): hypertrophic cardiomyopathy 8 (OMIM:608751)
- MYL4 (myosin light chain 4): Hereditary atrial fibrillation (ORPHA:334, frequent); atrial fibrillation, familial, 18 (OMIM:617280, 3/6)
- MYOZ2 (myozenin 2): hypertrophic cardiomyopathy 16 (OMIM:613838, 4/8)
- MYZAP (myocardial zonula adherens protein): cardiomyopathy, dilated, 2K (OMIM:620894, 1/1)
- NF1 (neurofibromin 1): Hereditary pheochromocytoma-paraganglioma (ORPHA:29072, frequent)
- NKX2-5 (NK2 homeobox 5): Hereditary atrial fibrillation (ORPHA:334, frequent); Atrial septal defect, ostium secundum type (ORPHA:99103, frequent)
- NKX2-6 (NK2 homeobox 6): Hereditary atrial fibrillation (ORPHA:334, frequent)
- NPPA (natriuretic peptide A): Hereditary atrial fibrillation (ORPHA:334, frequent); Isolated atrial standstill (ORPHA:1344, very frequent); atrial standstill 2 (OMIM:615745)
- NUP155 (nucleoporin 155): Hereditary atrial fibrillation (ORPHA:334, frequent)
- PITX2 (paired like homeodomain 2): Hereditary atrial fibrillation (ORPHA:334, frequent)
- PKP2 (plakophilin 2): arrhythmogenic right ventricular dysplasia 9 (OMIM:609040, 9/25)
- PNPLA2 (patatin like domain 2, triacylglycerol lipase): Primary triglyceride deposit cardiomyovasculopathy (ORPHA:565612, frequent)
- POLG (DNA polymerase gamma, catalytic subunit): Autosomal dominant progressive external ophthalmoplegia (ORPHA:254892, very rare)
- POLG2 (DNA polymerase gamma 2, accessory subunit): Autosomal dominant progressive external ophthalmoplegia (ORPHA:254892, very rare)
- POPDC1 (popeye domain cAMP effector 1): autosomal recessive limb-girdle muscular dystrophy type 2X (OMIM:616812)
- POPDC2 (popeye domain cAMP effector 2): Cardiac Conduction Disease with or without Dilated Cardiomyopathy 2 (OMIM:621367, 2/2)
- PRKAG2 (protein kinase AMP-activated non-catalytic subunit gamma 2): hypertrophic cardiomyopathy 6 (OMIM:600858); Wolff-Parkinson-White syndrome (OMIM:194200)
- PRKAR1A (protein kinase cAMP-dependent type I regulatory subunit alpha): Adrenocortical carcinoma (ORPHA:1501, frequent)
- RET (ret proto-oncogene): Sporadic pheochromocytoma/secreting paraganglioma (ORPHA:276621, frequent); multiple endocrine neoplasia type 2A (OMIM:171400, 10/54); Hereditary pheochromocytoma-paraganglioma (ORPHA:29072, frequent)
- RRM2B (ribonucleotide reductase regulatory TP53 inducible subunit M2B): Autosomal dominant progressive external ophthalmoplegia (ORPHA:254892, very rare)
- SCN1B (sodium voltage-gated channel beta subunit 1): Hereditary atrial fibrillation (ORPHA:334, frequent)
- SCN2B (sodium voltage-gated channel beta subunit 2): Hereditary atrial fibrillation (ORPHA:334, frequent)
- SCN3B (sodium voltage-gated channel beta subunit 3): Hereditary atrial fibrillation (ORPHA:334, frequent)
- SCN4B (sodium voltage-gated channel beta subunit 4): Hereditary atrial fibrillation (ORPHA:334, frequent)
- SCN5A (sodium voltage-gated channel alpha subunit 5): Hereditary atrial fibrillation (ORPHA:334, frequent); Isolated atrial standstill (ORPHA:1344, very frequent); dilated cardiomyopathy 1E (OMIM:601154)
- SCN9A (sodium voltage-gated channel alpha subunit 9): primary erythermalgia (OMIM:133020)
- SDHA (succinate dehydrogenase complex flavoprotein subunit A): Hereditary pheochromocytoma-paraganglioma (ORPHA:29072, frequent)
- SDHAF2 (succinate dehydrogenase complex assembly factor 2): Hereditary pheochromocytoma-paraganglioma (ORPHA:29072, frequent)
- SDHB (succinate dehydrogenase complex iron sulfur subunit B): pheochromocytoma/paraganglioma syndrome 4 (OMIM:115310); Sporadic pheochromocytoma/secreting paraganglioma (ORPHA:276621, frequent); Hereditary pheochromocytoma-paraganglioma (ORPHA:29072, frequent)
- SDHC (succinate dehydrogenase complex subunit C): pheochromocytoma/paraganglioma syndrome 3 (OMIM:605373); Hereditary pheochromocytoma-paraganglioma (ORPHA:29072, frequent)
- SDHD (succinate dehydrogenase complex subunit D): Sporadic pheochromocytoma/secreting paraganglioma (ORPHA:276621, frequent); pheochromocytoma/paraganglioma syndrome 1 (OMIM:168000); Hereditary pheochromocytoma-paraganglioma (ORPHA:29072, frequent); 1 more
- SLC12A3 (solute carrier family 12 member 3): Gitelman syndrome (OMIM:263800); Gitelman syndrome (ORPHA:358, very rare)
- SLC25A11 (solute carrier family 25 member 11): Hereditary pheochromocytoma-paraganglioma (ORPHA:29072, frequent)
- SLC25A4 (solute carrier family 25 member 4): Autosomal dominant progressive external ophthalmoplegia (ORPHA:254892, very rare)
- SLC4A3 (solute carrier family 4 member 3): Congenital short QT syndrome (ORPHA:51083, frequent)
- TBX20 (T-box transcription factor 20): Atrial septal defect, ostium secundum type (ORPHA:99103, frequent)
- TECRL (trans-2,3-enoyl-CoA reductase like): catecholaminergic polymorphic ventricular tachycardia 3 (OMIM:614021, 1/1)
- TERT (telomerase reverse transcriptase): Adrenocortical carcinoma (ORPHA:1501, frequent)
- THRB (thyroid hormone receptor beta): Resistance to thyroid hormone due to a mutation in thyroid hormone receptor beta (ORPHA:566243, occasional)
- TLL1 (tolloid like 1): Atrial septal defect, ostium primum type (ORPHA:99106, frequent); Atrial septal defect, ostium secundum type (ORPHA:99103, frequent)
- TMEM126B (transmembrane protein 126B): mitochondrial complex I deficiency, nuclear type 29 (OMIM:618250, 1/3)
- TMEM127 (transmembrane protein 127): Hereditary pheochromocytoma-paraganglioma (ORPHA:29072, frequent)
- TMEM43 (transmembrane protein 43): arrhythmogenic right ventricular dysplasia 5 (OMIM:604400)
- TP53 (tumor protein p53): Adrenocortical carcinoma (ORPHA:1501, frequent)
- TRIM63 (tripartite motif containing 63): hypertrophic cardiomyopathy 31 (OMIM:621270, 4/21)
- TTN (titin): Hereditary atrial fibrillation (ORPHA:334, frequent)
- TWNK (twinkle mtDNA helicase): Autosomal dominant progressive external ophthalmoplegia (ORPHA:254892, very rare)
- UCP2 (uncoupling protein 2): Hyperinsulinism due to UCP2 deficiency (ORPHA:276556, frequent)
- VHL (von Hippel-Lindau tumor suppressor): Sporadic pheochromocytoma/secreting paraganglioma (ORPHA:276621, frequent); Hereditary pheochromocytoma-paraganglioma (ORPHA:29072, frequent); Von Hippel-Lindau disease (ORPHA:892, occasional)
- YY1 (YY1 transcription factor): Insulinoma (ORPHA:97279, very frequent)
- ZNRF3 (zinc and ring finger 3): Adrenocortical carcinoma (ORPHA:1501, frequent)
